Organism: Homo sapiens
Source: DisGeNET, all sources
Class: Disease or Syndrome

Score 0.3 or more (219):
APOA1, APOE, ATP2B1, NR3C1, HSD11B2, MMP2, NOS3, PPARG, ECE1, GJA1, ADD1, ADRB1, AGT, AGTR1, AGTR2, AVP, CAT, CAV1, CD36, CRP, CYBA, CYBB, ACE, EDN1, EDNRA,
HIF1A, HMOX1, IGF1, IL1B, KLK1, LEP, MMP9, NOS2, NPPA, NPPB, NPR1, SERPINE1, PTGS2, REN, RGS2, CCL2, TGFB1, TNF, NOX4, ACE2, UCP2, VWF, TH, UTS2, BDKRB2,
HP, INS, PPARA, ATP1A1, GLP1R, SOD1, GRK2, AQP1, AR, GJA5, KCNMB1, SLC12A2, SOD2, SOD3, TRH, RGS5, MTOR, OLR1, TIMP1, VCAM1, BCL2, ADRA2A, GPX1, FOS, GSK3B,
JUN, RELA, GAL, ADCY5, ANXA1, ATP1A2, ELN, IKBKB, OXT, PRKCD, SCNN1B, SCNN1G, UMOD, NHERF2, HRH3, WNK1, WNK4, SCNN1A, TP53, GNAS, GUCY1A1, CBS, FN1, GCH1, COL3A1,
ALB, CALCA, COL1A1, CYP1A1, CYP11B1, EPO, F12, GNB3, GSTT1, IL6, KNG1, LEPR, LPL, POMC, PTH, SLC12A3, TLR4, VDR, ADIPOQ, NEDD4L, STK39, ENG, GCG, HSD11B1, PLAT,
FBN1, ICAM1, LOX, SELP, AHR, CCN2, DRD2, EGFR, SLC6A2, PLG, THBD, NCF1, C3, CXCR2, INPPL1, PRKG1, TRPC3, OXSR1, SH2B3, CACNA1C, CETP, CLCNKA, CMA1, GJA4, PTPN1,
TGM2, ERAP1, ORAI1, ALAD, ALOX15, CRHR2, DUSP5, GCLC, GSTP1, HTR2B, PTEN, STIM1, TACR1, AOC3, VAV3, SLC6A18, AOC1, ATP2B3, F11, KCNJ1, MYO6, STK11, TRPC5, UCN, IER3,
ADM, ADRA1A, ADRA2B, ADRB2, ATOX1, FXYD2, CACNA2D1, CHGA, CYP4A11, EDN3, ESR2, GNRH1, GP1BA, CXCL2, GSTM1, GSTT2, IL10, LGALS3, LHB, LTF, MC2R, MDH1, MME, ABCC1, MYD88,
MYH7, NFE2L2, NPY, PPBP, PROC, RPS6KB1, SLC5A2, SLC9A3, TPM1, APLN, KL, ITM2B, GJC1, ATP6AP2, RALBP1, NPTN, CELA2A, REG3G, GSTA5

Score 0.1 to 0.3 (565):
KDR, AGER, EDNRB, F3, MAS1, XDH, ARG1, CYP19A1, NOS1, PNMT, SLC8A1, CLOCK, AKT1, CHI3L1, COMT, DBH, GSTM2, IL1RN, ACSM3, ADD2, APP, AVPR1A, EPHX2, UTS2R, KCNQ1,
MFN2, F11R, ADA, ALOX5, AQP2, BDKRB1, CDKN2A, CCR5, FGF2, KCNA5, FADS1, MMP7, RAG1, SLC2A1, SST, HDAC6, HAVCR1, AKT2, ARG2, BAX, CASP3, CNR1, CRHR1, NQO1, PTK2B,
GNAI2, HSPD1, HTR1B, MIF, PDGFRB, PRKCA, MAPK8, SRF, BECN1, EGLN1, ARID1B, ADAMTS16, ALOX12, RHOA, STS, CTSC, CPS1, CYP11A1, S1PR1, F2R, F7, GRK5, HSD3B1, IGF1R, IGFBP2,
KCNJ11, LRP2, NCF2, NGF, NPY1R, OPA1, PDGFRA, PLCD1, PRKCB, SLC6A3, TAC3, TRHR, UCP3, YWHAZ, SLC4A4, KYNU, NHERF1, LIPG, ABCC9, RAMP2, POSTN, NISCH, HDAC8, CCL28, AGTRAP,
CYP4F12, SLC6A19, ABAT, ACTC1, ADD3, ADORA1, GRK3, APOB, AQP4, ARHGDIA, ARRB2, ATP2A3, ATP5F1A, AVPR2, BAD, BMPR2, BRCA1, CASP8, CASP9, CCNE1, ENTPD2, CDO1, COX5B, ATF2, CYP11B2,
CYP17A1, DRD3, DUSP1, EIF4G2, ENO1, EP300, FAH, GABBR1, GNAI3, H2AX, HSD3B2, HSD17B4, HSPG2, ITGAV, CD82, KCNJ8, MC4R, NR3C2, MSX2, MT-CO2, NUDT1, MYH9, MYOD1, NFKBIA, NGFR,
TNFRSF11B, OXTR, PDGFB, SERPINE2, PIK3R1, PKD1, PRKCE, PTK2, PTPRJ, QDPR, RAD51, RGS4, RNPEP, SLC2A3, SRC, TACR3, TBXAS1, NR2F2, KCNAB1, CUL3, DYNLL1, FADD, SQSTM1, TJP2, ATG7,
CLDN16, CORIN, KLHL3, MAP1LC3A, RFFL, MTPN, CYP4A22, RESP18, KCNJ5, KCNK3, LDLR, ENPEP, ACVRL1, FLT1, NOTCH3, PKD2, FGF5, HFE, PDE3A, CACNB2, CFH, JAK2, MT-CO1, TGFBR2, TRPC6,
CDKN2B-AS1, ABCC6, LMNA, SMAD3, ENPP1, CACNA1H, ABCB6, NT5C2, CASZ1, ARHGAP42, STOX1, PCSK9, B2M, CCND1, SERPINA6, CTLA4, FOXF1, FMR1, LYZ, MGP, MYH11, NF1, NOTCH1, PKHD1, TGFBR1,
CFHR3, TET2, ARMC5, ANTXR2, ACAT1, ACTN4, BRCA2, CACNA1D, CALR, CLCN2, COL4A1, CPOX, NKX2-5, CYP21A2, FGA, FMO3, GLA, GRK6, CFHR1, HMBS, KRT8, SMAD6, CD46, MEF2A, MOV10,
MT-ND1, MTTP, MYLK, FURIN, PLIN1, PMM2, PRKACA, PRTN3, ATXN2, TBX2, TGFB3, TGFBR3, VHL, WT1, ALMS1, MKKS, TNFRSF11A, CD2AP, NFU1, PLCE1, RBM47, CNNM2, PGPEP1, ULK4, RPTOR,
NOD2, IFIH1, ABCG8, ANGPTL6, L3MBTL4, GATA5, H19, ACACA, ACTA2, ACTB, ADRB3, APLNR, ALDH2, ANGPT1, ANGPT2, ATM, BBS1, BBS2, BBS4, CFB, BST1, VPS51, CAD, CAPZA1, CDH18,
ERCC8, COL4A3, COL4A4, COL4A5, COL5A1, COL5A2, CST3, CYP2B6, CYP2C19, CYP2J2, CYP3A4, CYP3A5, DBP, DECR1, DPEP1, DPP4, EDA, ERCC4, ERCC6, ESR1, EXT2, F2, FES, FGFR2, FOXE3,
G6PC1, SLC37A4, GBA1, GH1, GPC3, GML, GPR20, GPR39, GRK4, GPT, HBB, HGD, HLA-DPA1, HLA-DPB1, HMGCS2, HOXA3, HOXA11, HOXB7, IDUA, CFI, IL17A, INSR, KRT18, LMX1B, LPA,
LRP6, LSP1, LYN, SMAD4, MAT2A, MMP14, MPL, MT-TC, MT-CO3, MT-CYB, MTHFR, MT-ND4, MT-ND5, MT-ND6, MT-TE, MT-TF, MT-TH, MT-TK, MT-TL1, MT-TQ, MT-TS1, MT-TS2, MT-TV, MT-TW, MUC1,
MYO9B, NDUFS3, NFATC2, NFIX, NOTCH2, NPHP1, PGF, ABCB1, PIK3CG, PRRX1, PON1, POR, POU3F4, PRKAR1A, PTGIS, PTPN11, RARRES2, REST, RNU1-4, SGK1, SHBG, SLC12A1, STK3, TGFB2, THPO,
TLR1, TM7SF2, TNXB, VEGFA, WNT2B, WRN, XRCC4, YES1, BAG6, FGF23, MFAP5, SLC25A11, OFD1, ITGA8, ELP1, CYP4F2, APOL1, PDE8B, PDE5A, BANF1, P4HA2, SELENBP1, TAF1C, AIP, USP8,
DYRK1B, SLC33A1, TRIP13, KLK4, IQCB1, ZNF536, RAPGEF5, BMS1, LRIG2, SRGAP3, MAFB, TRIM28, COQ7, ZMPSTE24, SDCCAG8, SLC22A7, PPARGC1A, AFG3L2, IFT27, POU6F2, CEP164, TRIM32, SWAP70, KIF1B, CUX2,
RPGRIP1L, LARS2, SIRT1, LEMD3, ZNF318, LDLRAP1, IFT54, IFT172, PTPN22, FGF21, HSPB8, BSCL2, NPHP3, INVS, BBS9, SMARCAL1, PDE11A, PAM16, WDPCP, MLXIPL, ZDHHC2, PHF21A, DNAJB11, ADA2, ADAMTSL4,
APBB1IP, CCHCR1, LZTFL1, BNC2, MKS1, TMEM70, DARS2, BBS7, YY1AP1, OSGEP, RETN, SLC12A9, RGL3, PLEKHG1, ARHGAP31, WDR35, CC2D2A, LRRC7, ZFAT, WDR19, TRPV4, EDA2R, HPSE2, ALX4, CDH23,
SLC39A8, ABCG5, IKZF5, INF2, TMEM237, CCDC28B, SLC52A2, BBS10, MICALL2, SUGCT, STN1, CEP290, FUZ, SLC2A10, VANGL1, GPR101, SESN2, ARL6, TUBB6, CEP19, CERS5, TMEM67, BBIP1, SLC52A3, NLRP3,
KLHL29, PTPMT1, AGAP1, PSTK, BORCS7, FGD4, TTC8, DNAAF1, ZNF831, DIS3L2, BBS5, PLEKHH2, FAM131A, SGCZ, MACROD2, CLDN19, FGD5, CFAP418, BBS12, FRMD3, COPD, NPHP4, HECTD4, KCTD1, HOXA-AS2,
NSMCE2, EIF4BP8, LINC02875, TMEM212, OR5B12, LRRC10B, EML6, CRIP3, MIR21, LINC00862, HOTTIP, TARID, BORCS7-ASMT, PGR-AS1, MTCO2P12

Score below 0.1, mostly text-mined (1537):
CSK, CTNNB1, HCRT, HGF, LCN2, SPP1, GDF15, NOX1, FTO, CSF2, CYP2C9, F5, GABPA, PTX3, DDAH1, RNLS, SLCO6A1, GSTK1, BDNF, BRS3, CASR, CLCNKB, EPAS1, FAAH, GPR42,
HMGB1, HSPA4, IFNG, IL1A, LAMC2, MMP3, NPR3, PIK3CA, PIK3CB, PIK3CD, MAPK3, RAC1, SSTR4, THBS1, BEST1, LPAR2, PPIG, CXCR6, SIRT3, CABIN1, SGSM3, MAT2B, ANO1, ACKR3, TXNRD3,
AGRP, APOC3, APRT, KLK3, BMP4, CD34, GPER1, IL18, IRS1, MFAP1, PDC, SLC26A4, PITX2, PTGS1, MOK, ROS1, STAT3, ADAM17, TLR2, TRPV1, SPHK1, ARTN, ROCK2, HPGDS, SETD2,
OSR1, OR10A4, MIR155, ACR, ADORA2B, ADRA1D, ANPEP, ARSA, CD59, CRH, CYP1A2, CYP1B1, CYP2D6, DRD1, EGF, IL4, CXCL8, MTRR, P2RX7, PPIA, MAPK1, RBP4, SELPLG, TAC1, TNFRSF1B,
STK24, CHST3, EMILIN1, MLC1, DYM, CHDH, COL18A1, APOA5, MIR145, MIR204, MIR214, MIR29A, MIR29B1, AFP, APEX1, FAS, ATP5PF, AZU1, CAST, CRY1, CRY2, CTH, CYP2C18, DAPK3, DLD,
FLNA, G6PD, GCK, HDLBP, HLA-B, HTR2A, IGF2, KCNMA1, MT-ND2, PAH, SERPINA5, PER1, PRKAA2, PRKD1, S100A6, S100A12, SCN10A, CX3CL1, SELE, SLC6A4, SLC7A1, TLR3, SLBP, PLA2G7, FZD4,
HAP1, GAL3ST1, PTGES, PIEZO1, STAM2, RAMP1, OGA, LPAR3, DAPK2, TOR2A, KLF15, DUOX2, HEBP1, DUOX1, LGR6, TRPM8, ADM2, MINDY4, GGTLC1, MYOCD, MRGPRX3, MRGPRX4, PPARGC1B, GPR151, OXER1,
PHACTR1, GPRC6A, MRGPRX1, BTBD8, MIR146A, MIR223, MIR29B2, EIF2AK4, VN1R17P, GPR166P, CCR2, LOC102724197, SERPINA3, ABCA1, ASIC1, ADCYAP1, PARP1, ADRA2C, JAG1, ATP1B1, BCHE, C5AR1, DDR1, CD14, CD40LG,
CD44, CDH13, CLU, CMKLR1, CNN1, COX8A, CRK, CRMP1, MAPK14, CX3CR1, CYP2C8, DIO2, DMD, DNMT1, EDN2, EGR1, FABP2, FABP3, FASN, FGB, FGF1, FOXO1, GDF2, GGT1, HTN3,
TNC, IAPP, ID2, INSRR, ITGB2, LAD1, LBP, LIPC, MBL2, MMP1, MPI, MPO, NUCB2, P2RX3, PDE4D, PECAM1, PFN1, SLC25A3, PHEX, SERPINF2, PRCP, PRKAA1, PRKAB1, MAPK9, PSMD9,
ROCK1, RYR2, S100A4, CXCL12, SHMT1, SLC2A5, SLC5A4, SLC9A1, SLPI, SULT1E1, TNNI3, TSC1, TXN, UCP1, UTRN, VEGFC, VIP, BSND, PHA2A, AIMP2, DENR, NR1I2, VNN1, MBD2, GRAP2,
TBX4, HDAC9, DNM1L, YAP1, SLC35A1, AHSA1, BTN2A1, CAPN10, DDAH2, PADI4, PLA2G15, PART1, RNF19A, CLIC4, POLDIP2, BMP10, COMMD5, ADIPOR1, ISYNA1, TESC, ARHGEF40, CPAP, ACSS2, SUCNR1, JPH3,
RNF213, SLC4A5, DHX40, EHMT1, ACCS, IL33, SESTD1, SIK1, SLC9C1, MALAT1, CIMT, MIR130A, MIR143, MIR17, MIR424, HNP1, CST12P, ABO, ADH1B, ADORA2A, ADRA1B, AKR1B1, AMH, ANXA5, APC,
BMAL1, ARSD, SERPINC1, ATP2A2, ATP2B2, ALDH7A1, ATR, BCL2A1, BGLAP, BMP2, DST, BSG, BTF3P11, CAPN1, CD5L, CD28, CD38, ENTPD1, CD40, CD68, CD69, CDK6, CDKN1A, CLCN6, COL17A1,
CPB2, CTSB, CTSL, DCN, DHFR, CYB5R3, ARID3A, EFNB3, ELANE, ELK3, SLC29A1, EPHB1, EPHB2, EPHB6, FBL, ETS1, ETV3, FABP1, EFEMP1, FOSL2, FSHMD1A, FSHR, GATA4, GCGR, GDNF,
GEM, GFAP, GHRH, GHSR, GNA12, GPR35, GRN, CXCL1, GSR, GSTM3, HBG2, HCRTR1, NRG1, HLA-DRB1, TLX2, HPT, IDE, IFNB1, IL16, KCNJ13, KLKB1, LCT, LGALS2, LIPA, LRP1,
LRPAP1, CYP4F3, SMAD2, MAOB, MAP6, MDK, MTR, NEFH, NFIL3, NFYA, NPPC, NT5E, NTS, OGG1, P2RY6, PCSK6, PAEP, SERPINB2, PCSK1, PDE3B, PDK1, PLN, PLXNA2, PPARD, PTPA,
PPP3R1, PRKCH, PRL, PRSS8, PSEN1, PTGDS, PTGER1, PTGER4, NECTIN1, RCN2, OPN1LW, RENBP, RFC1, RYR1, RYR3, SAI1, SCT, CCL5, CCL21, SDHB, SFRP5, SFTPC, SHC1, SLC2A2, SLC2A4,
SLC3A1, SLC22A2, SMARCA4, SNAI1, SRM, ST2, ABCC8, TBX1, SERPINA7, HNF1A, PRDX2, TFAM, TGFA, THBS4, TMSB4X, TNFRSF1A, TPT1, CRISP2, TRPM2, TSHR, TTR, TWIST1, SCGB1A1, UQCRFS1, VCL,
WNT5A, CNBP, PXDN, CXCR4, NR4A3, HBHR, DEGS1, MCM3AP, NOG, ABCG2, SLC4A7, GOSR2, GNA14, RHOBTB1, NAMPT, CPQ, SORBS1, SLCO1B1, PDLIM5, IGF2BP2, EBP, NFAT5, NES, C1QL1, SDS,
ADAMTS13, AKAP10, ACKR5, MMRN1, SEPHS1, DKK1, SV2C, NNT, SMUG1, TXN2, POU2F3, ULK3, FBXO8, ERAL1, SLC17A5, B3GAT1, ANGPTL3, CD274, NOX3, IL22, FOXP3, TMED7, ZC3HC1, SIRT6, UGT1A1,
TRPM7, TUG1, IMPACT, FOXRED1, USE1, SULF2, CLTRN, SEMA6A, TRIB3, SCPEP1, IGAN1, GOLPH3, FBRS, CSMD1, AGXT2, UBE2Z, FSD1, NOX5, NPL, CCNL2, FSD1L, SETD3, FNDC1, SPZ1, RETNLB,
C1QTNF1, ARHGEF25, SLC9B2, HT, PLEKHA7, HJV, BPIFB4, NLRC3, ZBTB7C, PRSS55, SLC39A12, NPNT, HCCAT5, TICAM2, PEAR1, LINC01194, MIR126, MIR142, MIR150, MIR192, MIR22, MIR221, MIR23A, MIR25, MIR26B,
MIR27A, MIR27B, MIR34A, MIR518C, MIR510, GGTLC5P, GGTLC3, GGT2P, GGTLC4P, ZGLP1, TMED7-TICAM2, RN7SL263P, A2M, ABCA3, ABCA4, ACADSB, ASIC2, ACHE, ACLS, ACO1, ACP3, ACVR2A, ADCYAP1R1, AGXT, NR0B1,
AHSG, ALOX5AP, ALOX15B, AMBP, AMY1A, AMY1B, AMY1C, AOC2, APBB1, APCS, APEH, BIRC3, APOA4, APOC1, APOH, FASLG, AQP5, ARF6, ARHGAP1, ARHGAP6, PHOX2A, ARRB1, ARSB, ARSL, ART1,
ATIC, ATP12A, ATP2B4, ATP4A, ATP5F1B, ATP6V0A1, ATP7A, BAAT, BCL2L1, BCL6, BGN, BMP7, BMPR1A, BNIP1, BRAF, KLF5, BUB1B, C3AR1, C4BPA, CAPN5, C5, CA2, CACNA1A, SLC25A20, CALB2,
CALCR, CALD1, CAMK4, CAMK2A, CASP1, CASQ2, CAV3, RUNX1T1, CD86, SCARB2, CDH2, CDKN2B, CDR1, CDSN, AKR1C4, CHGB, CHRM2, CHRM3, CHRNA3, CHRNA4, CIRBP, CISH, CLC, CLCN3, CLCN7,
CCR3, CCR7, ABCC2, CNN2, CNP, COL1A2, COL4A2, COL8A1, COL9A1, COL9A2, COL9A3, COMP, KLF6, SLC31A1, COX4I1, CLDN7, CREBBP, CRYZ, CSF3, CTBP1, CTF1, CTRL, CTSG, CTSK, CYP2A6,
CYP3A7, CYP4B1, CYP7A1, CYP24A1, CYP27B1, DAB2, DAG1, DBI, DES, DIO1, DLG4, SARDH, DNMT3A, DNTT, DPAGT1, DSC3, RCAN1, DUSP2, E2F1, LPAR1, EFNB1, EFNB2, EIF4E, EMD, ENO3,
EPHA3, EPHA4, EPHX1, EPOR, ERBB2, ERCC3, ESRRG, ETV5, EYA3, F2RL1, F8, F10, FABP4, FANCD2, FBLN2, FCGR2B, FDXR, FGF10, FGFR1, FGFR4, FHL1, FHL2, FOXC1, FOXM1, FOXO3,
FLI1, FLT4, FOLH1, FOSB, FPR1, FPR2, FXN, NR5A1, GAST, XRCC6, GAD2, GALNT2, GATA3, GC, GHR, GIP, GLI2, GLO1, GOT2, GPI, NPBWR1, CXCR3, GPX3, GRIA1, GSTA1,
GSTM5, GUCA2B, GUCY1B1, GYPA, GYPB, GYPE, GYS1, HBA1, HBA2, HBG1, HDAC1, HDAC2, UBE2K, HLA-A, HLA-C, HMGCR, HMOX2, NR4A1, HNF4A, SLC29A2, HNRNPD, HNRNPF, HPCAL1, HPV18I2, HPX,
AGFG1, HSPA1A, HSPA1B, HSPA1L, HSPA2, HSP90AA1, HTN1, HTR1E, ID1, IDH1, IDH2, IFI27, IFNA1, IFNA2, IFNA13, IGFALS, IGFBP1, IGFBP3, CCN1, IL1R1, IL2, IL2RA, IL4R, IL5RA, CXCR1,
IL10RA, IL10RB, IL11, IL12B, IL13, IL15, ILF3, ILK, IMPA1, INHA, PDX1, IRAK1, IRF1, ISG20, ITGA2, ITGAM, ITGAX, ITGB3, ITGB8, ITPR1, ITPR3, JUNB, JUND, KCNH1, KCNN3,
KIR2DS5, KIR3DL1, KIT, KRT5, KRT16, LCN1, LGALS1, LHCGR, LLGL2, LRP5, LSS, SMAD7, SMAD9, MAOA, MAT1A, MBP, MC3R, ADAM11, MEFV, MAP3K5, MEST, MET, CXCL9, MAP3K10, KMT2A,
MMP8, MMP10, MMP12, MPST, MPV17, MSR1, MT1A, MTHFD1, MT-TI, MVD, MX1, MYH6, MYL2, MYL3, MYOC, PPP1R12A, NDUFA10, NDUFS4, NEDD9, NFATC3, NFKB1, NHS, NOVA2, NPAS2, NPC1,
NPHS1, NPY2R, ODC1, OGN, OPRD1, OPRK1, OPRM1, OTC, P2RX1, P2RX4, P2RY2, P4HB, PAK1, PAK3, PAM, CNTN3, PAX5, PC, PCNA, PCOS1, PCYT1A, PDE2A, PDPK1, POLA1, PEE1,
PFKFB3, PHB1, SERPINA1, PIN1, PKM, PLA2G1B, PLA2G4A, PLA2G5, PLAG1, PLAU, PLCB3, PLCG1, PLD2, PLOD1, EXOSC10, PODXL, PON2, POU5F1, CTSA, PPIB, PPL, PPP1CB, PPP6C, PRF1, SRGN,
PRH1, PRH2, PRKCG, PRNP, PROS1, PSEN2, PSG5, PSMB8, PYY, PTBP1, TAS2R38, PTGDR, PTPRD, PTPRO, PXN, RAC2, RAP1A, RAP1B, RASA1, RBM4, REG1A, RGS1, RHO, RIEG2, RLN1,
RLN2, RMRP, BRD2, RPL13, RPS6, RRAD, RRAS, S100A1, SORT1, SAA1, SAA2, SCD, SCN8A, CCL7, CCL11, CCL13, CCL22, CXCL5, SDC1, SDHC, SELL, SEMA3F, SGCA, SI, ST3GAL4,
SLC3A2, SLC4A1, SLC5A1, SMTN, SLC6A9, SLC16A1, SLC19A1, SLC22A3, SLC22A4, SLC22A5, HLTF, SMN1, SMN2, SMO, SMS, SNAP25, FSCN1, SNX1, SORD, SORL1, SOS1, SP1, SPARC, SPRR2A, SREBF1,
SRY, TRIM21, STAT1, STAT5A, SULT1A3, SYT1, TAGLN, TAP1, TBX5, TBXA2R, TBX3, TCF7L2, TCN2, TCOF1, TDO2, TEK, TERT, TFRC, TG, THRA, TIMP2, TNFAIP3, TPD52, TPH1, HSP90B2P,
TRIO, TRV-AAC1-4, PHLDA2, TTN, UBTF, UGCG, VASP, VAV2, VDAC1, VDAC2, VDAC3, VIPR2, VTN, LAT2, NSD2, XPC, XRCC1, YY1, NPHS2, IL1R2, SCG2, ST8SIA4, PRRC2A, LAP, TAM,
AXIN2, FOXN1, SEMA7A, AGPS, FCN3, TNFSF11, RGS20, PSMG1, TP63, AKR1C3, IRS2, MBTPS1, RNGTT, TNFSF14, TNFRSF10B, IL18RAP, HESX1, NRP1, TMEM11, CCN4, ALKBH1, PER2, WASF1, MGAM, TRPA1,
KALRN, F2RL3, SOCS3, NAT8, PKD2L1, ANGPTL1, USP2, RGN, P2RX6, HGS, SLC28A2, XPR1, MTA2, MSC, CRLF1, GPR37L1, ASIC3, KLF4, NREP, TRIP10, SLC22A6, SLC22A8, COX5A, TGFBRAP1, NTN1,
NCR1, MED23, GSTO1, HOMER1, ADAMTS4, ADAMTS1, NPEPPS, CARTPT, ABCG1, ARHGEF10, PHF14, GREB1, PPP6R2, SLK, TOX, RB1CC1, FIG4, WASHC5, RABGAP1L, PUM3, RBM8A, MVP, FGFBP1, SLC12A6, SRA1,
HDAC5, NR1H3, PTPRU, BCAP31, CEBPZ, TSHZ1, CALCRL, ANGPTL7, GDF11, MSLN, ABCC4, RAMP3, STUB1, BET1, APBB3, AKR1A1, TLR6, TFG, STK25, APPBP2, ZNRD2, P3H4, HEXIM1, TXNIP, DCTN6,
TNFSF13B, KDM5B, AHCYL1, GJB6, WASF3, HPSE, FGL2, GPR75, BTG3, PDIA5, YWHAQ, CORO1A, WDHD1, SLC2A6, RASSF1, CHEK2, POLI, PTGDR2, ZNF652, MLXIP, CARD8, SACM1L, SIRT2, SCAP, PDCD11,
FAIM2, KDM1A, NCDN, TBC1D9, ZCCHC14, LPIN1, RRS1, NBEAL2, TASOR, CLEC16A, ADGRL3, WWC1, SIRT5, MLYCD, TRS-AGA2-3, SF3B3, HEY1, NPTXR, TRAM1, MMD, RBFOX2, ATP6V0A2, PSD4, AMACR, CA14,
LDOC1, BRD1, SLC24A2, QPCT, GCA, ADGRA2, SH2B1, GLCE, CNTNAP2, DNM3, NUPR1, ITGB1BP2, PABPC1, SNX5, HCAR1, GPR162, PDCD4, RABGEF1, PCSK1N, MCAT, REM1, FLVCR1, RGCC, DROSHA, MYLIP,
GRHL1, SENP1, TRPM5, PADI1, PSAT1, RHOD, KCNIP3, KLK12, TAS2R13, SOST, FIS1, ATL1, MRPL4, RMDN1, ANGPTL4, HSPA14, PIPOX, GOLM1, KCNK9, TLR8, MEX3C, TAOK3, ANGPT4, PRKAG2, SFMBT1,
OSER1, IL23A, GHRL, ASIC5, SLCO1C1, CNTN5, GPR88, SOX18, WNT4, TERF2IP, SSH1, TAF7L, ROBO4, SPATA6, NDFIP2, CROT, ROPN1, TRPM4, ERCC6L, WBP1L, CDKAL1, SLC52A1, OXR1, MSTO1, PNPO,
RMDN3, RCBTB1, PPP6R3, SLC29A3, DRAM1, STYK1, LGR4, SAGE1, SLC30A10, PLXNA3, RNPC3, SYBU, SLC48A1, VPS11, PAG1, ANGPTL8, PDGFC, BTNL2, TRPV5, KCNQ5, SLC2A9, SPHK2, MEPE, FAM20C, IBD7,
PCBP4, VARS2, XPO5, BEND3, HAMP, GRHL3, NGB, ZNF77, IL21, SLC5A7, GAS5, SRR, SLC28A3, XYLT1, XYLT2, ARHGEF28, GORASP1, PDIA2, MFSD1, P2RY12, SLC26A6, ACD, WNK3, MTMR9, VKORC1,
TMEM38A, CARD14, BHLHE41, SAP130, ADIPOR2, MCPH1, GSTCD, TTC21B, TREML2, MAP9, SVEP1, PTGES2, RUBCNL, FHOD3, PDGFD, COASY, TUBB1, COL21A1, EMILIN2, HDHD2, CHCHD5, HOPX, NT5C1A, ZGPAT, KIF2B,
PPP1R9B, PTPN5, TSLP, UCN2, KNSTRN, MCU, TRIM47, CCNQ, ORAI3, MUC16, PPP1R14A, PRRT2, MRAP2, IL17F, GLCCI1, TMEM54, CYGB, C1QTNF3, C1QTNF6, SLC26A9, SLC22A12, GSTO2, CYP2R1, CYCSP25, TDRD9,
CEP20, LYPLAL1, GNPDA2, IL31RA, TRIM69, TRPM6, SRXN1, CACUL1, CD300LG, CBLN2, APCDD1, TICAM1, SLC35F3, MOB3C, IL23R, FAM78B, RMDN2, CNTN4, SLC2A12, AMOT, PAQR7, XIRP1, DDX53, BMPER, SLC30A8,
TCEANC, ADAMTS18, NLRP6, CRPP1, RLS1, DCP1B, FLCN, CMYA5, SLC36A1, FOLH1B, HYLS1, DLEU7, ATOH7, MARCHF8, SDK1, SLC29A4, VAMAS6, FNDC5, EBF3, CASC2, COL6A5, IS1, IFNL2, NPW, PGP,
KLK9, EPHA6, ADGRE4P, ZNF260, RXFP4, TSPAN33, CPP, GOLGA6A, MCIDAS, CAVIN4, LCE1A, LCE1C, SLCO4C1, NDUFS7, ENHO, ARMS2, CD164L2, BOLA3, MAP3K15, MIRLET7B, MIR100, MIR103A2, MIR107, MIR10A, MIR122,
MIR132, MIR140, MIR185, MIR190A, MIR195, MIR199A1, MIR199A2, MIR19B1, MIR200A, MIR200B, MIR206, MIR210, MIR212, MIR222, MIR296, MIR30A, MIR31, MIR33A, MIR34B, MIR96, MIR98, MIR17HG, TRIM67, MIR328, SULT1A4,
PLF, CISD2, MIR425, MIR429, MIR431, MIR451A, MIR410, MIR202, MIR495, MIR499A, MIR503, MIR506, MIR509-1, POU5F1P3, POU5F1P4, MIR585, MIR593, MIR608, MIR621, MIR637, MIR543, MIR1224, ALL1, ALL2, LINC01672,
SLX1A-SULT1A3, PPR1, MIR4513, BIRC6-AS1, LOC102723407, SIK1B, LOC102724560, PACERR, LINC02210-CRHR1, CERNA3, LOC107987479, H3P23

Disease: Hypertensive disease
UMLS: C0020538
